Disease: ACTH-independent macronodular adrenal hyperplasia
Species: Drosophila melanogaster
Database: Alliance of Genome Resources disease annotations
Description: A primary hyperaldosteronism characterized by multiple bilateral adrenocortical nodules that cause a striking enlargement of the adrenal gland and production of an excess of cortisol.
Identifier: DOID:0111622
Synonyms: Cushing syndrome due to macronodular adrenal hyperplasia; massive macronodular adrenocortical disease; MMAD
Parent terms: is a primary hyperaldosteronism
Child terms with annotated genes: ACTH-independent macronodular adrenal hyperplasia 1 (1); ACTH-independent macronodular adrenal hyperplasia 2 (1)
Evidence codes: IEA electronic annotation

Associated genes (1):
- Su(var)3-3 (Suppressor of variegation 3-3): implicated via orthology, IEA based on KDM1A (Hsa)

Further genes annotated to more specific terms (2):
- Galphas (G protein alpha subunit s)
- Rnb (R and B)
